Organism: Drosophila melanogaster
Source: Gene Ontology annotations
Aspect: biological process
Evidence codes: IEA electronic annotation

Genes annotated directly (1):
- CG7997 (uncharacterized protein): involved in, IEA

Further genes annotated to more specific terms (3):
- CG33090 (uncharacterized protein)
- Gba1a (Glucocerebrosidase 1a)
- Gba1b (Glucocerebrosidase 1b)

GO term: glycosphingolipid catabolic process
The chemical reactions and pathways resulting in the breakdown of glycosphingolipid, a compound with residues of sphingoid and at least one monosaccharide.
Identifier: GO:0046479
Synonyms: glycosphingolipid breakdown; glycosphingolipid catabolism; glycosphingolipid degradation
Parent terms: is a glycosphingolipid metabolic process; is a glycolipid catabolic process; is a sphingolipid catabolic process
Child terms with annotated genes: glycosylceramide catabolic process (3)
